Disease: melanoma (part 3 of 3)
Species: Homo sapiens
Database: Rat Genome Database disease ontology annotations
Description: A cell type cancer that has material basis in abnormally proliferating cells derives from melanocytes which are found in skin, the bowel and the eye.
Identifier: DOID:1909
Synonyms: Malignant Melanoma; malignant melanomas; Malignant Melanoma, Somatic; melanomas; naevocarcinoma
Parent terms: is a cell type cancer; is a Nevi and Melanomas
Child terms with annotated genes: melanoma and neural system tumor syndrome (1); amelanotic melanoma (1); uveal melanoma (831); familial melanoma (18); skin melanoma (61); Skin/Hair/Eye Pigmentation, Variation In, 3 (1); Experimental Melanoma (23); Melanoma-Pancreatic Cancer Syndrome (1)
Further genes annotated only to more specific terms: 423
Evidence codes: EXP inferred from experiment; IAGP association of genotype and phenotype; IDA direct assay; IEA electronic annotation; IEP expression pattern; IMP mutant phenotype; ISO sequence orthology; ISS sequence or structural similarity; TAS traceable author statement

Genes annotated directly: IAGP from ClinVar, continued:
KANK2, KANSL1L, KARS1, KAT2B, KAT5, KAT6B, KATNB1, KATNBL1, KCNAB1, KCNC3, KCNH1, KCNH3, KCNH8, KCNK2, KCNK9, KCNMA1, KCNMB4, KCNQ4, KCNQ5, KCNS1, KCNT2, KCNU1, KCTD1, KCTD15, KCTD17,
KCTD19, KCTD7, KDELR1, KDELR2, KDM1B, KDM2A, KDM2B, KDM3A, KDM5A, KDM5B, KDM5C, KDM5D, KDM6A, KDM6B, KDSR, KHDRBS1, KHSRP, KIAA0319, KIAA0319L, KIAA0586, KIAA0930, KIAA1217, KIAA1549, KIF11, KIF13B,
KIF15, KIF16B, KIF18A, KIF1B, KIF20B, KIF21A, KIF24, KIF26A, KIF26B, KIF27, KIF2A, KIF2C, KIF4A, KIF6, KIFAP3, KIFC3, KIRREL1, KITLG, KLB, KLC1, KLC4, KLF12, KLF13, KLHDC1, KLHDC10,
KLHDC3, KLHDC8B, KLHL10, KLHL13, KLHL18, KLHL2, KLHL20, KLHL25, KLHL28, KLHL3, KLHL32, KLRD1, KMO, KMT2B, KMT2C, KMT2D, KMT2E, KMT5C, KNL1, KNTC1, KPNA1, KPNA3, KPNA4, KPNA5, KPNB1,
KPTN, KRABD3, KRABD5, KREMEN1, KRIT1, KRR1, KRT10-AS1, KRT222, KRT27, KRT74, KRT79, KSR1, KSR2, KYAT3, L1TD1, L2HGDH, L3MBTL1, L3MBTL2, L3MBTL3, LACTB, LAG3, LAIR1, LAMA2, LAMA3, LAMA4,
LAMB4, LAMC1, LAMC3, LAMP2, LANCL2, LAPTM4A, LAPTM4B, LAPTM5, LARP1, LARP1B, LARP4, LARP4B, LARS2, LAS1L, LASP1, LAT, LAT2, LATS1, LAX1, LCP1, LDB1, LDHC, LDLR, LDLRAP1, LEF1,
LEMD3, LENG1, LEPR, LETM1, LFNG, LGALS12, LGALS3BP, LGI1, LGR5, LHX6, LHX9, LIG1, LIG3, LILRA1, LILRB1, LILRB4, LILRB5, LIMCH1, LIMD2, LIME1, LIN28A, LIN9, LINC00922, LINC01588, LINC02870,
LINC02902, LINC03040, LLGL1, LLGL2, LMAN2, LMCD1, LMF1, LMF2, LMLN, LMNA, LMNB1, LMO7, LMOD2, LMTK1, LMTK2, LNP1, LNPEP, LOC284009, LOXL2, LOXL4, LPAR1, LPCAT4, LRATD2, LRBA, LRCH1,
LRCH3, LRCH4, LRFN5, LRIG1, LRP10, LRP12, LRP2, LRP4, LRP6, LRPPRC, LRRC1, LRRC2, LRRC23, LRRC27, LRRC39, LRRC41, LRRC43, LRRC47, LRRC56, LRRC57, LRRC58, LRRC7, LRRFIP2, LRRTM4, LRSAM1,
LRWD1, LSG1, LSM14A, LTA4H, LTB, LTBP1, LTBP2, LTBP3, LTBP4, LTC4S, LTK, LTN1, LUC7L, LY9, LY96, LYLDT1, LYPD6, LYPLA2, LYST, LYZL4, LZTFL1, LZTR1, LZTS1, MAB21L3, MACC1,
MACF1, MACO1, MACROD2, MACROH2A2, MAD1L1, MAD2L2, MADD, MAEA, MAF, MAGED1, MAGI1, MAGI2, MAGI3, MAIP1, MALT1, MAN1B1, MAN1C1, MAN2A1, MAN2A2, MAN2B1, MAN2C1, MAP1B, MAP1S, MAP2K3, MAP2K5,
MAP2K7, MAP3K10, MAP3K13, MAP3K19, MAP3K2, MAP3K3, MAP3K4, MAP3K7, MAP3K8, MAP4, MAP4K2, MAP4K3, MAP4K4, MAP4K5, MAP7, MAP7D1, MAP7D2, MAPK15, MAPK3, MAPK6, MAPK7, MAPK8IP1, MAPK8IP3, MAPK9, MAPKAPK5,
MAPRE2, MAPT, MARCHF2, MARCHF6, MARCO, MARF1, MARK3, MAST1, MAST2, MAST3, MAST4, MAT1A, MAT2A, MAT2B, MATCAP1, MATCAP2, MATN2, MAU2, MAVS, MBD1, MBD5, MBD6, MBIP, MBNL1, MBOAT1,
MBOAT2, MBOAT7, MBTD1, MBTPS1, MCAM, MCCC2, MCF2, MCFD2, MCM3AP, MCM4, MCM5, MCM8, MCM9, MCMBP, MCOLN2, MCOLN3, MCPH1, MCTP1, MCTP2, MDC1, MDGA2, MDH1B, MDN1, ME1, ME2,
MEA1, MECP2, MECR, MED1, MED12, MED13L, MED14, MED15, MED16, MED17, MED24, MED25, MED27, MED31, MEF2C, MEGF6, MEGF8, MEI1, MEIS1, MEIS2, MEMO1, MEN1, MEP1B, MERTK, METTL13,
METTL21A, METTL22, METTL2A, METTL3, METTL8, MFAP2, MFAP4, MFN1, MFNG, MFSD1, MFSD11, MFSD12, MGA, MGAM, MGAT3, MGAT4A, MGAT5B, MGST2, MIA3, MIB2, MICAL1, MICAL2, MICAL3, MICALL1, MICALL2,
MIDEAS, MIDN, MIMS2, MINAR1, MINPP1, MIP, MIR550A3HG, MIS18BP1, MITD1, MKI67, MKKS, MKLN1, MKNK2, MKRN2, MKS1, MLC1, MLKL, MLLT1, MLLT6, MLPH, MMAA, MMADHC, MMD2, MME, MMP12,
MMP16, MMP17, MMP2, MMP3, MND1, MOB3C, MOCOS, MOCS1, MOCS2, MOGAT1, MOGAT3, MON1A, MON2, MORC1, MORF4L1, MOSPD1, MOSPD3, MPDZ, MPI, MPP1, MPP3, MPP7, MPPED2, MPRIP, MPV17,
MPV17L2, MPZL1, MRAP2, MRC1, MRC2, MRFAP1, MRI1, MRPL1, MRPL10, MRPL12, MRPL16, MRPL18, MRPL23, MRPL36, MRPL37, MRPL4, MRPL42, MRPL48, MRPL50, MRPL58, MRPS11, MRPS12, MRPS15, MRPS27, MRPS35,
MRPS5, MS4A6A, MSH6, MSI2, MSL3, MSRB1, MSRB2, MST1R, MTA1, MTBP, MTCH1, MTCH2, MTCL1, MTDH, MTERF1, MTF1, MTF2, MTFMT, MTFR1, MTFR1L, MTFR2, MTHFD1, MTHFD2L, MTM1, MTMR1,
MTMR10, MTMR11, MTMR14, MTMR6, MTMR8, MTO1, MTOR, MTR, MTRES1, MTRF1, MTRR, MTSS1, MTSS2, MTTP, MTUS1, MTUS2, MTX2, MUC16, MUC17, MUC4, MUS81, MVB12A, MVD, MVK, MXRA5,
MXRA8, MYBBP1A, MYBL1, MYBPC2, MYBPC3, MYBPH, MYCBP2, MYEF2, MYG1, MYH10, MYH13, MYH7, MYH7B, MYL6, MYLK, MYLK4, MYNN, MYO10, MYO15A, MYO16, MYO18A, MYO18B, MYO1D, MYO1F, MYO3A,
MYO3B, MYO5A, MYO5B, MYO5C, MYO6, MYO7B, MYO9A, MYO9B, MYOF, MYOZ2, MYPN, MYRIP, MYSM1, MYT1, N4BP2, N4BP2L2, NAA25, NAA35, NAA40, NACA, NADK, NADSYN1, NAGPA, NAIP, NALCN,
NAMPT, NAP1L4, NAPSA, NARS1, NARS2, NASP, NAT10, NAV2, NAV3, NBAS, NBEAL1, NBEAL2, NBPF1, NBR1, NCAN, NCAPD2, NCAPD3, NCAPG, NCAPG2, NCAPH, NCAPH2, NCDN, NCF2, NCKAP1, NCKAP1L,
NCKAP5, NCKAP5L, NCKIPSD, NCLN, NCOA3, NCOA6, NCOA7, NCOR1, NCSTN, NDC1, NDC80, NDFIP1, NDOR1, NDRG2, NDRG3, NDST1, NDST3, NDST4, NDUFA6, NDUFAF1, NDUFAF2, NDUFAF5, NDUFB5, NECAB2, NECAB3,
NECAP1, NEDD4, NEDD9, NEIL2, NEK1, NEK11, NEK3, NEK9, NELFB, NELFCD, NELFE, NELL2, NEMF, NEO1, NETO1, NEU1, NEURL4, NFASC, NFATC1, NFIC, NFKB2, NFKBIB, NFKBIL1, NFRKB, NFX1,
NGDN, NGLY1, NHERF1, NHLRC2, NIBAN1, NIBAN2, NIBAN3, NID1, NID2, NIF3L1, NIN, NINJ1, NINL, NIPA2, NIPAL1, NIPBL, NIPSNAP1, NISCH, NKAIN2, NKAIN3, NKX3-2, NLGN2, NLGN3, NLK, NLN,
NLRC3, NLRC5, NLRP10, NLRP11, NLRP14, NLRP2, NLRP3, NME7, NME8, NMRAL1, NMRK1, NMT2, NNMT, NNT, NOA1, NOAZFP, NOC2L, NOL12, NOL4, NOL6, NOL8, NOLC1, NOM1, NONO, NOP2,
NOP53, NOP56, NOS1, NOTCH2, NOTCH3, NOVA1, NOX3, NOX4, NOXRED1, NPAS1, NPAS2, NPAS3, NPAT, NPC1, NPDC1, NPFFR1, NPHP4, NPHS1, NPM3, NPR1, NPR2, NPRL2, NPTN, NR0B1, NR1D1,
NR1D2, NR1H3, NR1H4, NR1I3, NR2E1, NR3C1, NR3C2, NR4A1, NR5A1, NR5A2, NR6A1, NRCAM, NRDC, NRDE2, NRG1, NRK, NRN1, NRN1L, NRP1, NRXN1, NRXN2, NSA2, NSD1, NSD3, NSDHL,
NSG2, NSMAF, NSUN4, NSUN5, NSUN6, NT5C, NT5C1A, NT5C2, NT5C3B, NT5DC2, NT5DC3, NTN5, NTNG1, NTRK2, NUB1, NUCB1, NUDCD1, NUDCD3, NUDT12, NUDT22, NUDT7, NUFIP2, NUMB, NUP107, NUP133,
NUP153, NUP155, NUP160, NUP188, NUP210, NUP210L, NUP214, NUP35, NUP37, NUP54, NUP58, NUP85, NUP88, NVL, NWD1, NXT2, NYNRIN, NYX, OAS1, OAS2, OAS3, OASL, OBSCN, OBSL1, OCA2,
OCIAD1, OCIAD2, OCM, OCM2, ODAD1, ODAD2, ODAD4, ODF2, OGDH, OGDHL, OGFOD2, OGFR, OGT, OIT3, OPA1, OPHN1, OPLAH, OPRD1, OR51B5, ORC1, ORC2, ORC5, ORC6, OS9, OSBPL1A,
OSBPL3, OSBPL6, OSBPL7, OSBPL8, OSGIN1, OSMR, OSTF1, OTOGL, OTUD4, OTUD5, OTUD7B, OTULIN, OVGP1, OXCT1, P2RX4, P2RX6, P3H4, P4HA1, P4HA2, P4HA3, P4HB, PAAF1, PABPC1, PABPC1L, PACC1,
PACRG, PACRGL, PACS1, PACSIN3, PADI1, PADI3, PAFAH2, PAG1, PAGE5, PAH, PAICS, PAIP1, PAIP2, PAK2, PAK4, PAM, PAN2, PAN3, PANK4, PAOX, PAPLN, PAPPA, PAPPA2, PARD3, PARN,
PARP10, PARP12, PARP14, PARP15, PARP4, PARP6, PARP8, PARP9, PARS2, PARVA, PARVG, PASD1, PASK, PATE2, PATJ, PATL1, PAXBP1, PAXIP1, PBRM1, PCBP2, PCCA, PCDH1, PCDH15, PCDH18, PCDH9,
PCGF2, PCGF6, PCID2, PCLAF, PCLO, PCM1, PCNP, PCNT, PCNX1, PCNX2, PCNX3, PCSK4, PCSK7, PCYOX1L, PCYT2, PDCD11, PDCD4, PDCD6IP, PDCD7, PDE10A, PDE1A, PDE1C, PDE3B, PDE4D, PDE6B,
PDGFB, PDGFC, PDGFRB, PDGFRL, PDIA3, PDIA4, PDIA5, PDK3, PDK4, PDLIM1, PDLIM2, PDLIM3, PDLIM5, PDS5A, PDS5B, PDXDC1, PDZD2, PDZD7, PEAK1, PELI3, PELP1, PEPD, PER1, PES1, PEX14,
PEX19, PEX7, PFAS, PFDN2, PFKFB2, PFKFB3, PFKFB4, PFKL, PFKP, PFN1, PGAM5, PGAP1, PGAP6, PGBD5, PGD, PGGHG, PGLYRP4, PGM1, PHACTR2, PHACTR4, PHB1, PHC1, PHC3, PHF12, PHF13,
PHF14, PHF19, PHF2, PHF20L1, PHF21A, PHF21B, PHF3, PHF6, PHIP, PHKB, PHLDB1, PHLDB2, PHLPP1, PHRF1, PHTF1, PHTF2, PHYKPL, PI4K2B, PI4KA, PI4KB, PIAS2, PIBF1, PICALM, PIDD1, PIF1,
PIGK, PIGN, PIGU, PIGX, PIK3C2B, PIK3C3, PIK3CG, PIK3R1, PIK3R2, PIK3R4, PIK3R5, PIKFYVE, PILRA, PIM2, PIM3, PIN1, PINX1, PIP4K2C, PIP5K1A, PIP5K1B, PIP5K1C, PISD, PITHD1, PITPNA, PITPNB,
PITPNM1, PITPNM2, PITRM1, PIWIL2, PJA2, PKD1, PKD1L2, PKD2L2, PKHD1, PKHD1L1, PKM, PKN1, PKN2, PKN3, PKNOX1, PKNOX2, PKP1, PKP4, PLA1A, PLA2G15, PLA2G2D, PLA2G4D, PLA2G6, PLA2R1, PLAG1,
PLAGL1, PLAT, PLAUR, PLB1, PLBD1, PLBD2, PLCB1, PLCB2, PLCD1, PLCE1, PLCG1, PLCH1, PLCH2, PLD1, PLD2, PLD3, PLD4, PLEC, PLEK, PLEKHA1, PLEKHA2, PLEKHA4, PLEKHA5, PLEKHB2, PLEKHG1,
PLEKHG2, PLEKHG3, PLEKHG4, PLEKHH2, PLEKHH3, PLEKHM1, PLEKHM2, PLEKHO1, PLG, PLK1, PLK2, PLOD1, PLOD3, PLPP2, PLPP4, PLRG1, PLS1, PLXDC2, PLXNA1, PLXNA3, PLXNA4, PLXNB1, PLXNB2, PLXNB3, PLXND1,
PMFBP1, PML, PMS1, PNCK, PNKP, PNLIP, PNLIPRP2, PNN, PNO1, PNPLA1, PNPLA4, PNPLA6, PODN, POGLUT2, POGZ, POLA1, POLB, POLD1, POLE2, POLH, POLM, POLQ, POLR1A, POLR1B, POLR2A,
POLR2B, POLR2D, POLR2E, POLR2I, POLR3B, POLR3E, POLR3H, POLRMT, POMT1, POMT2, POPDC1, POPDC2, POSTN, POU2F3, PPA1, PPARA, PPARGC1B, PPFIA1, PPFIA2, PPFIA3, PPFIBP1, PPID, PPIG, PPIH, PPIL2,
PPIP5K1, PPIP5K2, PPM1G, PPM1H, PPM1M, PPOX, PPP1CB, PPP1CC, PPP1R10, PPP1R13B, PPP1R15B, PPP1R16B, PPP1R1C, PPP1R2, PPP1R21, PPP1R8, PPP1R9A, PPP2CA, PPP2R1A, PPP2R1B, PPP2R5A, PPP2R5C, PPP2R5D, PPP2R5E, PPP4R3B,
PPP6R1, PPP6R2, PPP6R3, PPT1, PPWD1, PQBP1, PRAG1, PRAMEF12, PRCC, PRDM1, PRDM10, PRDM14, PRDM15, PRDM2, PREB, PRELID1, PRELID2, PREX1, PRICKLE3, PRIM1, PRIM2, PRIMA1, PRKACA, PRKACB, PRKAG2,
PRKAR2A, PRKCA, PRKCB, PRKCG, PRKCH, PRKCQ, PRKCSH, PRKD2, PRKDC, PRKG2, PRMT2IP, PRMT5, PRMT7, PROS1, PROSER3, PROX2, PRP4K, PRPF18, PRPF19, PRPF39, PRPF40A, PRPF6, PRPF8, PRPS1, PRPS2,
PRPSAP1, PRR12, PRR14, PRRC2A, PRRC2B, PRRC2C, PRRG1, PRSS12, PRSS36, PRSS38, PRTG, PRUNE1, PRUNE2, PRXL2A, PSAP, PSD, PSD4, PSEN1, PSEN2, PSG8, PSG9, PSKH1, PSMA5, PSMA7, PSMB5,
PSMB7, PSMC4, PSMD1, PSMD11, PSMD12, PSMD14, PSMD3, PSMD5, PSMD6, PSMD7, PSMD9, PSME2, PSME3, PSME4, PSMF1, PSPC1, PSPH, PSTK, PSTPIP1, PSTPIP2, PTAR1, PTBP1, PTBP2, PTCD2, PTCHD1,
PTDSS1, PTGES2, PTGFRN, PTGIS, PTN, PTOV1, PTP4A2, PTP4A3, PTPN1, PTPN13, PTPN14, PTPN18, PTPN21, PTPN4, PTPN7, PTPN9, PTPRA, PTPRB, PTPRC, PTPRD, PTPRE, PTPRG, PTPRH, PTPRJ, PTPRM,
PTPRN, PTPRN2, PTPRR, PTPRS, PTPRU, PTPRZ1, PTTG1IP, PUM2, PUM3, PVR, PWWP3A, PXDNL, PXK, PYHIN1, QARS1, QKI, QPRT, QRICH2, R3HDM1, R3HDM2, RAB11B, RAB11FIP2, RAB13, RAB14, RAB19,
RAB1B, RAB34, RAB3D, RAB3GAP1, RAB3GAP2, RAB3IL1, RAB40B, RAB4A, RAB7A, RABAC1, RABEP1, RABEP2, RABEPK, RABGAP1L, RABGEF1, RABL6, RACK1, RAD17, RAD18, RAD23A, RAD51, RAD51AP2, RAD51B, RAD52, RAD54B,
RAD54L, RAD54L2, RADIL, RAF1, RAI14, RALA, RALGAPA1, RALGAPA2, RALGAPB, RALGDS, RALY, RALYL, RAMP1, RAN, RANBP10, RANBP17, RANBP2, RANBP3, RANBP6, RAP1A, RAP1B, RAP1GAP2, RAP1GDS1, RAPGEF1, RAPGEF2,
RAPGEF5, RAPGEF6, RAPH1, RARA, RARS2, RASA1, RASA3, RASAL1, RASAL3, RASEF, RASGEF1A, RASGEF1B, RASGEF1C, RASGRF1, RASGRP1, RASGRP2, RASGRP4, RASSF1, RASSF2, RASSF4, RAVER2, RB1CC1, RBBP4, RBL1, RBL2,
RBM10, RBM11, RBM17, RBM19, RBM22, RBM23, RBM26, RBM45, RBM5, RBMS1, RBMS3, RBMX2, RBSN, RBX1, RC3H1, RC3H2, RCBTB1, RCC2, RCOR1, RCOR2, RDH16, RDH8, RDX, RECK, RECQL,
REEP3, RELA, RELCH, RELN, RENBP, REPS1, REPS2, RERG, RESF1, RETSAT, REXO1, REXO5, RFC1, RFC3, RFPL2, RFT1, RFX1, RFX3, RGL1, RGL2, RGL4, RGPD3, RGS10, RGS14, RGS7,
RHAG, RHBDF1, RHBDL2, RHBDL3, RHOBTB1, RHOBTB2, RHOC, RHOT1, RHPN2, RIBC1, RIC1, RICTOR, RIF1, RILP, RIMBP2, RIMS2, RIN3, RIPOR2, RIT2, RLIG1, RMDN3, RMND1, RMND5B, RMP64, RNASEH2A,
RND2, RND3, RNF111, RNF123, RNF126, RNF130, RNF138, RNF139, RNF14, RNF144A, RNF145, RNF168, RNF17, RNF180, RNF182, RNF19A, RNF19B, RNF20, RNF207, RNF213, RNF216, RNF31, RNF41, RNF8, RNFT1,
RNFT2, RNGTT, RNH1, ROBO1, ROCK1, ROCK2, ROGDI, ROR1, RORB, RORC, RP1, RPA3, RPAP1, RPF2, RPH3A, RPL10, RPL10A, RPL13, RPL22, RPL23A, RPL24, RPL3, RPL38, RPL4, RPL6,
RPL9, RPLP0, RPLP2, RPN1, RPN2, RPRD1A, RPS21, RPS4Y2, RPS6, RPS6KA3, RPS6KB2, RPS6KC1, RPS6KL1, RPS7, RPS9, RPTOR, RPUSD3, RRAGD, RRBP1, RREB1, RRM1, RRP12, RRP7A, RRP9, RSF1,
RSL1D1, RSPH3, RSU1, RTCA, RTCB, RTF1, RTF2, RTL9, RTN1, RTN2, RTN3, RTN4IP1, RTRAF, RTTN, RUFY3, RUMY2, RUSC2, RUVBL1, RUVBL2, RWDD1, RWDD2B, RXRB, RXRG, RXYLT1, RYK,
S100A16, S100PBP, SACK1D, SACM1L, SAFB2, SAGE1, SALL3, SAMD10, SAMD12, SAMD3, SAMD4A, SAMD9L, SAMHD1, SANBR, SAP130, SAP30, SAP30BP, SAR1A, SARS2, SART1, SART3, SASH1, SASS6, SAT1, SATB1,
SATB2, SAXO4, SAXO6, SBF1, SBNO1, SBSPON, SCAF11, SCAF4, SCAF8, SCAMP1, SCAMP2, SCAMP3, SCAMP4, SCAMP5, SCAP, SCAPER, SCCPDH, SCFD1, SCFD2, SCLT1, SCML2, SCML4, SCN5A, SCN8A, SCRIB,
SCYL1, SCYL2, SDAD1, SDC2, SDC3, SDCBP, SDK1, SDK2, SEC14L4, SEC16A, SEC22C, SEC23A, SEC23B, SEC23IP, SEC24A, SEC24B, SEC24C, SEC31A, SEC31B, SEC63, SECISBP2L, SEL1L, SEL1L3, SELENON, SEMA3C,
SEMA3D, SEMA3F, SEMA4D, SEMA5A, SEMA5B, SEMA6A, SEMA6B, SEMA6D, SENP1, SEPHS1, SEPTIN14, SEPTIN2, SEPTIN3, SEPTIN6, SEPTIN8, SERHL2, SERPINA3, SERPINA5, SERPINB2, SERPINB5, SERPINE1, SERPINE2, SERPINF1, SERTAD3, SERTAD4,
SESTD1, SETD1A, SETD2, SETD3, SETD5, SETD7, SETX, SEZ6L, SEZ6L2, SF3A3, SF3B2, SF3B3, SFI1, SFMBT1, SFR1, SFXN3, SFXN4, SFXN5, SGCZ, SGIP1, SGK1, SGMS1, SGO2, SGPL1, SGSH,
SGSM2, SGTB, SH2B1, SH2D2A, SH2D3A, SH2D3C, SH2D4A, SH3BP1, SH3GL2, SH3KBP1, SH3PXD2B, SHANK1, SHC1, SHC4, SHCBP1L, SHISA5, SHLD2, SHMT2, SHPRH, SHQ1, SHROOM1, SIDT2, SIGLEC1, SIGLEC11, SIL1,
SIN3A, SIPA1L1, SIPA1L2, SIPA1L3, SIRT1, SIRT2, SIRT5, SIX4, SKIC3, SKIL, SKOR1, SKP2, SLA2, SLAMF9, SLBP, SLC10A1, SLC10A3, SLC10A7, SLC12A2, SLC12A6, SLC12A7, SLC12A8, SLC13A4, SLC14A1, SLC15A3,
SLC16A14, SLC16A3, SLC17A9, SLC18B1, SLC1A1, SLC1A7, SLC20A2, SLC22A1, SLC22A15, SLC22A23, SLC22A25, SLC23A2, SLC25A1, SLC25A12, SLC25A13, SLC25A14, SLC25A16, SLC25A21, SLC25A22, SLC25A25, SLC25A26, SLC25A28, SLC25A3, SLC25A37, SLC25A46,
SLC25A53, SLC26A11, SLC26A7, SLC27A5, SLC2A10, SLC2A12, SLC2A4RG, SLC2A5, SLC2A8, SLC30A7, SLC35B1, SLC35B4, SLC35C1, SLC35D1, SLC35D4, SLC35F2, SLC35F3, SLC36A3, SLC37A2, SLC37A3, SLC38A1, SLC38A10, SLC38A12, SLC38A2, SLC38A6,
SLC39A11, SLC39A5, SLC39A6, SLC41A1, SLC43A1, SLC43A2, SLC43A3, SLC44A2, SLC44A3, SLC44A5, SLC47A1, SLC49A4, SLC4A2, SLC4A3, SLC4A4, SLC4A5, SLC4A8, SLC50A1, SLC52A2, SLC5A10, SLC5A11, SLC5A6, SLC5A9, SLC66A1, SLC66A2,
SLC67A2, SLC68A1, SLC6A18, SLC6A6, SLC6A8, SLC6A9, SLC71A1, SLC75A1, SLC7A1, SLC7A10, SLC7A7, SLC7A8, SLC8A1, SLC8A2, SLC9A1, SLC9A8, SLC9B2, SLC9C2, SLC9D1, SLCO2B1, SLCO3A1, SLCO6A1, SLF1, SLF2, SLIT2,
SLIT3, SLK, SLTM, SLX4IP, SMAD2, SMAGP, SMARCA1, SMARCA2, SMARCA4, SMARCAL1, SMARCB1, SMARCC1, SMARCC2, SMARCD2, SMC1A, SMC6, SMCHD1, SMDT1, SMG1, SMG5, SMG7, SMG8, SMIM21, SMOC1, SMOC2,
SMPD1, SMTN, SMTNL1, SMU1, SMURF2, SMYD3, SMYD5, SNAP25, SNAP29, SNAP47, SNAP91, SNAPC4, SNCAIP, SND1, SNHG7, SNHG8, SNRK, SNRNP200, SNRNP40, SNRPA, SNRPA1, SNRPB2, SNRPD2, SNRPE, SNTG1,
SNTG2, SNX1, SNX14, SNX16, SNX17, SNX19, SNX21, SNX27, SNX30, SNX8, SNX9, SOBP, SOCS4, SON, SORBS1, SORBS3, SORCS1, SORCS2, SORL1, SOS2, SOX13, SOX30, SOX6, SOX9, SP100,
SP110, SP140, SP140L, SP4, SPACA3, SPAG1, SPAG17, SPAG6, SPAG8, SPAG9, SPARC, SPARCL1, SPAST, SPATA13, SPATA17, SPATA2, SPATA6, SPATA6L, SPATS2L, SPDL1, SPDYA, SPEF2, SPEG, SPEN, SPI1,
SPIB, SPIDR, SPIN1, SPINK4, SPINK5, SPIRE1, SPIRE2, SPN, SPNS2, SPNS3, SPOCD1, SPPL2A, SPPL2B, SPPL3, SPRED1, SPRED2, SPRED3, SPRTN, SPRYD7, SPTA1, SPTBN1, SPTBN4, SPTBN5, SPTLC2, SRA1,
SRCAP, SREBF2, SRF, SRGAP1, SRGAP3, SRM, SRP54, SRPK2, SRPK3, SRPRA, SRSF6, SRSF7, SSB, SSBP2, SSBP3, SSH1, SSH2, SSH3, SSR2, SSRP1, SSX2IP, ST13, ST18, ST3GAL2, ST3GAL3,
ST3GAL5, ST3GAL6, ST6GAL2, ST8SIA1, ST8SIA5, ST8SIA6, STAB1, STAB2, STAC, STAC3, STAG1, STAG2, STAG3, STAM, STAMBPL1, STARD13, STARD3, STARD3NL, STAT1, STAT2, STAT4, STAU1, STEAP3, STIM2, STK10,
STK11IP, STK25, STK26, STK31, STK36, STK38, STK38L, STMN1, STOM, STOML3, STON2, STOX2, STRA6, STRBP, STRN, STS, STX12, STX18, STX5, STX6, STX8, STXBP1, STXBP2, STXBP3, STXBP4,
STXBP5, STXBP5L, STYXL1, SUCLA2, SUCLG1, SUCO, SULF1, SULF2, SULT1C2, SUMF2, SUMO3, SUN2, SUPT16H, SUPT20H, SUPT3H, SUPT5H, SUPT6H, SUPT7L, SURF2, SURF4, SUSD4, SV2A, SVEP1, SYBU, SYCE1,
SYCE2, SYCP2, SYCP3, SYMPK, SYNCRIP, SYNE2, SYNGR3, SYNGR4, SYNJ1, SYNJ2, SYNRG, SYP, SYT1, SYT16, SYT5, SYTL1, SYTL4, SYTL5, SZT2, TACC3, TACR1, TACR2, TADA1, TAF1, TAF11,
TAF15, TAF1A, TAF4, TAF4B, TAF9B, TAFA4, TAFA5, TAFAZZIN, TAMM41, TANC2, TANGO6, TAOK2, TAOK3, TAP1, TAP2, TAPBP, TAPT1-AS1, TARBP1, TARS1, TARS2, TARS3, TAS1R1, TASOR, TASOR2, TASP1,
TATDN2, TATDN3, TBC1D1, TBC1D10A, TBC1D10C, TBC1D13, TBC1D14, TBC1D15, TBC1D17, TBC1D2, TBC1D20, TBC1D22A, TBC1D2B, TBC1D32, TBC1D4, TBC1D5, TBC1D8B, TBC1D9, TBC1D9B, TBCD, TBK1, TBKBP1, TBL1XR1, TBL3, TBX18,
TBX2, TBX20, TBX5, TBXAS1, TCEA2, TCERG1, TCF12, TCF25, TCF4, TCF7, TCIRG1, TCOF1, TCP1, TCP11L2, TCTN1, TDRD7, TDRD9, TDRKH, TEC, TECPR2, TEDC2, TELO2, TENM1, TENM3, TENM4,
TENT4B, TEP1, TEPSIN, TESMIN, TET1, TEX10, TEX261, TEX264, TF, TFAP4, TFB1M, TFB2M, TFE3, TFG, TFPT, TFR2, TGDS, TGFB1, TGFBR1, TGFBRAP1, TGM1, TGS1, THADA, THAP4, THBS1,
THEMIS2, THG1L, THOC2, THOC5, THRAP3, THSD7B, THUMPD2, TIA1, TIAL1, TIAM1, TIAM2, TICRR, TIE1, TIMD4, TIMELESS, TIMM10B, TIMM17A, TIMM21, TIMM44, TIMM50, TIMMDC1, TIMP2, TINF2, TJP1, TJP3,
TK2, TKT, TKTL1, TLCD3A, TLCD5, TLE3, TLE4, TLN1, TLN2, TLR5, TM2D2, TM2D3, TM7SF3, TM9SF1, TM9SF3, TM9SF4, TMBIM6, TMC6, TMC7, TMCC1, TMED10, TMEM106A, TMEM108, TMEM116, TMEM117,
TMEM120B, TMEM135, TMEM141, TMEM144, TMEM145, TMEM147, TMEM14A, TMEM150C, TMEM163, TMEM165, TMEM167A, TMEM17, TMEM175, TMEM178A, TMEM181, TMEM184B, TMEM205, TMEM209, TMEM214, TMEM234, TMEM237, TMEM245, TMEM248, TMEM254, TMEM255A,
TMEM259, TMEM260, TMEM39A, TMEM39B, TMEM41A, TMEM44, TMEM59, TMEM62, TMEM63A, TMEM65, TMEM71, TMEM87A, TMEM9, TMEM91, TMEM94, TMEM97, TMF1, TMIGD2, TMOD2, TMPRSS12, TMPRSS9, TMT1A, TMT1B, TMTC2, TMTC3,
TMUB1, TMX1, TMX3, TNFAIP1, TNFAIP3, TNFRSF10B, TNFRSF10D, TNFRSF1A, TNFRSF4, TNFRSF8, TNFSF13B, TNIK, TNIP1, TNIP2, TNIP3, TNK2, TNKS2, TNNI1, TNPO1, TNPO2, TNPO3, TNR, TNRC6A, TNRC6C, TOE1,
TOM1, TOM1L1, TOMM20L, TOMM40, TOMM40L, TONSL, TOP2A, TOP3A, TOP3B, TOP6BL, TOPBP1, TOX4, TP53BP1, TPCN1, TPCN2, TPGS2, TPM1, TPM4, TPMT, TPP1, TPP2, TPRA1, TPRN, TPST2, TPTE,
TPTE2, TRA2A, TRA2B, TRABD, TRABD2A, TRAF1, TRAF2, TRAF3, TRAF3IP3, TRAF4, TRAF7, TRAFD1, TRAK1, TRAM1, TRANK1, TRAP1, TRAPPC10, TRAPPC11, TRAPPC13, TRAPPC2L, TRAPPC6A, TRAPPC8, TRAPPC9, TRDMT1, TRERF1,
TRHDE, TRIB2, TRIM14, TRIM21, TRIM22, TRIM24, TRIM27, TRIM3, TRIM33, TRIM36, TRIM37, TRIM40, TRIM44, TRIM47, TRIM51, TRIM54, TRIM65, TRIM67, TRIM68, TRIM8, TRIO, TRIP12, TRIP4, TRIP6, TRMT1,
TRMT10A, TRMT10B, TRMT10C, TRMT1L, TRMT2B, TRMT6, TRMT61B, TRMU, TRNT1, TROAP, TRPC1, TRPC4AP, TRPC5, TRPC7, TRPM1, TRPM2, TRPM3, TRPM4, TRPM6, TRPM7, TRPM8, TRPT1, TRPV2, TRPV4, TSC1,
TSEN54, TSGA10, TSHZ2, TSN, TSNARE1, TSNAXIP1, TSPAN18, TSPAN32, TSPAN4, TSPAN5, TSPAN6, TSPAN7, TSPAN9, TSPEAR, TSPOAP1, TSR3, TSTD2, TTBK2, TTC13, TTC16, TTC17, TTC21A, TTC21B, TTC3, TTC38,
TTC39B, TTC39C, TTC5, TTC7A, TTF1, TTI1, TTI2, TTK, TTL, TTLL12, TTLL4, TTLL5, TTLL7, TTN, TTPAL, TTYH3, TUBA1B, TUBB4B, TUBD1, TUBG2, TUBGCP2, TUBGCP6, TUFM, TULP2, TULP4,
TUSC3, TUT7, TWSG1, TXLNB, TXLNG, TXN, TXNDC11, TXNDC17, TXNRD1, TYK2, TYMP, TYMS, TYRO3, TYW1, U2AF1L4, UACA, UBA1, UBA2, UBA52, UBA6, UBAC2, UBALD2, UBAP2, UBAP2L, UBASH3A,
UBE2A, UBE2J2, UBE2L3, UBE2O, UBE3B, UBE3C, UBE3D, UBE4A, UBE4B, UBL7, UBN1, UBR1, UBR2, UBR5, UBXN11, UBXN2A, UBXN4, UCK1, UCKL1, UFM1, UGCG, UGDH, UGGT2, UGT3A2, UHMK1,
UHRF1, UHRF2, UIMC1, ULK1, ULK2, ULK4, UNC45A, UNC50, UNC5C, UNC79, UNC80, UNG, UNKL, UPF1, UPF2, UQCRC1, USF2, USH2A, USHBP1, USP10, USP11, USP13, USP19, USP20, USP21,
USP24, USP28, USP3, USP31, USP33, USP34, USP36, USP42, USP45, USP47, USP48, USP50, USP53, USP54, USP6, USP7, USP9X, USP9Y, USPL1, UTP11, UTP18, UTP6, UTRN, UTY, UVRAG,
UVSSA, UXS1, VAC14, VANGL1, VAPA, VARS2, VAT1L, VAV1, VAV2, VCPIP1, VDAC2, VEGFB, VEPH1, VILL, VIRMA, VIT, VNN2, VOPP1, VPS13A, VPS13B, VPS13C, VPS13D, VPS18, VPS26A, VPS26B,
VPS35, VPS35L, VPS37A, VPS39, VPS41, VPS50, VPS51, VPS54, VPS8, VRK2, VRTN, VSIG10, VSTM4, VSX1, VWA3A, VWA3B, VWA5A, VWA8, VWCE, VWF, WARS1, WAS, WASF3, WASL, WBP4,
WDFY2, WDFY3, WDHD1, WDPCP, WDR1, WDR13, WDR19, WDR25, WDR3, WDR31, WDR35, WDR43, WDR44, WDR48, WDR54, WDR59, WDR62, WDR7, WDR70, WDR72, WDR73, WDR75, WDR76, WDR81, WDR83,
WDR91, WDSUB1, WHR1, WIPF1, WIZ, WNK2, WNK3, WNT10A, WRAP53, WRN, WRNIP1, WWC2, WWC3, WWP2, XBP1, XIRP1, XIRP2, XIST, XKR4, XKR6, XKR9, XPNPEP1, XPNPEP2, XPO1, XPO4,
XPO5, XPO6, XPO7, XPOT, XRCC1, XRCC6, XRN1, XRN2, XRRA1, XYLB, XYLT1, YARS2, YEATS2, YIF1A, YIF1B, YIPF3, YJEFN3, YLPM1, YME1L1, YPEL1, YTHDC2, YTHDF1, YTHDF2, YTHDF3, YWHAE,
YWHAQ, ZAN, ZBBX, ZBTB3, ZBTB39, ZBTB40, ZBTB41, ZBTB44, ZBTB8A, ZC3H11D, ZC3H14, ZC3H18, ZC3H4, ZC3H6, ZC3H7A, ZC3HAV1, ZC3HC1, ZCCHC17, ZCCHC24, ZCCHC4, ZCWPW1, ZCWPW2, ZDHHC18, ZDHHC2, ZDHHC21,
ZDHHC23, ZDHHC3, ZDHHC5, ZDHHC6, ZDHHC7, ZEB1, ZEB2, ZER1, ZFAND5, ZFAT, ZFC3H1, ZFP14, ZFP28, ZFP3, ZFP64, ZFX, ZFY, ZFYVE16, ZFYVE26, ZFYVE28, ZGPAT, ZGRF1, ZHX2, ZKSCAN3, ZMAT5,
ZMIZ1, ZMIZ2, ZMYM1, ZMYM4, ZMYM6, ZMYND12, ZMYND15, ZMYND19, ZMYND8, ZNF106, ZNF107, ZNF135, ZNF138, ZNF143, ZNF157, ZNF165, ZNF175, ZNF184, ZNF205, ZNF207, ZNF208, ZNF212, ZNF213, ZNF217, ZNF230,
ZNF235, ZNF236, ZNF248, ZNF250, ZNF267, ZNF276, ZNF280C, ZNF280D, ZNF282, ZNF284, ZNF287, ZNF311, ZNF317, ZNF326, ZNF335, ZNF343, ZNF346, ZNF367, ZNF385D, ZNF408, ZNF410, ZNF414, ZNF416, ZNF426, ZNF430,
ZNF436, ZNF436-AS1, ZNF445, ZNF462, ZNF479, ZNF48, ZNF480, ZNF500, ZNF502, ZNF507, ZNF516, ZNF517, ZNF521, ZNF526, ZNF527, ZNF536, ZNF543, ZNF557, ZNF560, ZNF585A, ZNF592, ZNF599, ZNF606, ZNF608, ZNF609,
ZNF613, ZNF620, ZNF626, ZNF638, ZNF639, ZNF652, ZNF677, ZNF678, ZNF682, ZNF684, ZNF687, ZNF692, ZNF703, ZNF707, ZNF710, ZNF713, ZNF718, ZNF724, ZNF740, ZNF746, ZNF75A, ZNF786, ZNF79, ZNF804A, ZNF804B,
ZNF827, ZNF844, ZNF846, ZNF862, ZNRD2, ZRANB3, ZSCAN22, ZSCAN25, ZSWIM5, ZSWIM8, ZUP1, ZWILCH, ZWINT, ZYG11B, ZYX, ZZEF1
